Organism: Drosophila melanogaster
Source: Alliance of Genome Resources disease annotations
Evidence codes: IEA electronic annotation

Associated genes (1):
- raskol (raskol): implicated via orthology, IEA based on SYNGAP1 (Hsa)

Disease: autosomal dominant intellectual developmental disorder 5
An autosomal dominant intellectual developmental disorder that has material basis in an autosomal dominant mutation of the SYNGAP1 gene on chromosome 6p21.32.
Identifier: DOID:0070035
Synonyms: autosomal dominant mental retardation 5; autosomal dominant non-syndromic intellectual disability 5; INTELLECTUAL DISABILITY, AUTOSOMAL DOMINANT 5; MRD5; SYNGAP1-RELATED CONDITION; SYNGAP1-RELATED DEVELOPMENTAL AND EPILEPTIC ENCEPHALOPATHY
Parent terms: is a autosomal dominant intellectual developmental disorder
